# spondyloepiphyseal dysplasia, Holling type

Organism: Saccharomyces cerevisiae S288C
Source: Alliance of Genome Resources disease annotations
Evidence codes: IEA electronic annotation

A spondyloepiphyseal dysplasia characterized by disproportionate short stature and abnormalities of both the axial and appendicular skeleton with epiphyseal anomalies most prominent that has material basis in homozygous mutation in the BNIP1 gene on chromosome 5q35.

Associated genes (1):
- SEC20 (Sec20p): implicated via orthology, IEA based on BNIP1 (Hsa)

Identifier: DOID:0070825
Synonyms: SEDH
Parent terms: is a autosomal recessive disease; is a spondyloepiphyseal dysplasia
